# resistance to chemicals: increased (acivicin) (part 1 of 2)

Organism: Saccharomyces cerevisiae S288C
Source: Saccharomyces Genome Database phenotype annotations

Genes whose perturbation gives this phenotype (498):
- AAR2: conditional, systematic mutation set PMID:36192463
- ABD1: conditional, systematic mutation set PMID:36192463
- ABF1: conditional, systematic mutation set PMID:36192463
- ACT1: conditional, systematic mutation set PMID:36192463
- ADE13: conditional, systematic mutation set PMID:36192463
- ALA1: conditional, systematic mutation set PMID:36192463
- ALG1: conditional, systematic mutation set PMID:36192463
- ALG14: conditional, systematic mutation set PMID:36192463
- AOS1: conditional, systematic mutation set PMID:36192463
- APC1 (anaphase promoting complex subunit 1): conditional, systematic mutation set PMID:36192463
- APC2: conditional, systematic mutation set PMID:36192463
- APC5: conditional, systematic mutation set PMID:36192463
- ARC15: conditional, systematic mutation set PMID:36192463
- ARC35 (Arc35p): conditional, systematic mutation set PMID:36192463
- ARP2: conditional, systematic mutation set PMID:36192463
- ARP4 (Arp4p): conditional, systematic mutation set PMID:36192463
- ARP7 (Arp7p): conditional, systematic mutation set PMID:36192463
- ARP9: conditional, systematic mutation set PMID:36192463
- AUR1: conditional, systematic mutation set PMID:36192463
- AVO1: conditional, systematic mutation set PMID:36192463
- BCP1: conditional, systematic mutation set PMID:36192463
- BDP1: conditional, systematic mutation set PMID:36192463
- BET1: conditional, systematic mutation set PMID:36192463
- BIG1: conditional, systematic mutation set PMID:36192463
- BRF1: conditional, systematic mutation set PMID:36192463
- BRL1: conditional, systematic mutation set PMID:36192463
- BRN1: conditional, systematic mutation set PMID:36192463
- BRR2 (ATP-dependent RNA helicase BRR2): conditional, systematic mutation set PMID:36192463
- BRR6: conditional, systematic mutation set PMID:36192463
- BUR6: conditional, systematic mutation set PMID:36192463
- CAB3: conditional, systematic mutation set PMID:36192463
- CAK1 (cyclin-dependent protein kinase-activating kinase CAK1): conditional, systematic mutation set PMID:36192463
- CBF2 (Cbf2p): conditional, systematic mutation set PMID:36192463
- CBF5: conditional, systematic mutation set PMID:36192463
- CBK1: conditional, systematic mutation set PMID:36192463
- CCA1: conditional, systematic mutation set PMID:36192463
- CCT3: conditional, systematic mutation set PMID:36192463
- CCT5: conditional, systematic mutation set PMID:36192463
- CCT6: conditional, systematic mutation set PMID:36192463
- CDC1 (putative lipid phosphatase CDC1): conditional, systematic mutation set PMID:36192463
- CDC10: conditional, systematic mutation set PMID:36192463
- CDC11: conditional, systematic mutation set PMID:36192463
- CDC123: conditional, systematic mutation set PMID:36192463
- CDC14: conditional, systematic mutation set PMID:36192463
- CDC15: conditional, systematic mutation set PMID:36192463
- CDC21 (thymidylate synthase): conditional, systematic mutation set PMID:36192463
- CDC24: conditional, systematic mutation set PMID:36192463
- CDC27 (anaphase promoting complex subunit CDC27): conditional, systematic mutation set PMID:36192463
- CDC28: conditional, systematic mutation set PMID:36192463
- CDC3: conditional, systematic mutation set PMID:36192463
- CDC31: conditional, systematic mutation set PMID:36192463
- CDC34: conditional, systematic mutation set PMID:36192463
- CDC37: conditional, systematic mutation set PMID:36192463
- CDC4: conditional, systematic mutation set PMID:36192463
- CDC43: conditional, systematic mutation set PMID:36192463
- CDC45: conditional, systematic mutation set PMID:36192463
- CDC48: conditional, systematic mutation set PMID:36192463
- CDC53: conditional, systematic mutation set PMID:36192463
- CDC60: conditional, systematic mutation set PMID:36192463
- CDC7: conditional, systematic mutation set PMID:36192463
- CDC8 (bifunctional thymidylate/uridylate kinase): conditional, systematic mutation set PMID:36192463
- CDS1: conditional, systematic mutation set PMID:36192463
- CEF1 (Cef1p): conditional, systematic mutation set PMID:36192463
- CEP3: conditional, systematic mutation set PMID:36192463
- CFT1: conditional, systematic mutation set PMID:36192463
- CFT2: conditional, systematic mutation set PMID:36192463
- CHS2: conditional, systematic mutation set PMID:36192463
- CKS1: conditional, systematic mutation set PMID:36192463
- CLF1: conditional, systematic mutation set PMID:36192463
- CMD1: conditional, systematic mutation set PMID:36192463
- COF1: conditional, systematic mutation set PMID:36192463
- COG4: conditional, systematic mutation set PMID:36192463
- CUS1: conditional, systematic mutation set PMID:36192463
- CYR1: conditional, systematic mutation set PMID:36192463
- DAD2: conditional, systematic mutation set PMID:36192463
- DAM1: conditional, systematic mutation set PMID:36192463
- DBF2 (serine/threonine-protein kinase DBF2): conditional, systematic mutation set PMID:36192463
- DBF4: conditional, systematic mutation set PMID:36192463
- DBP10: conditional, systematic mutation set PMID:36192463
- DBP2: conditional, systematic mutation set PMID:36192463
- DBP9: conditional, systematic mutation set PMID:36192463
- DCP1: conditional, systematic mutation set PMID:36192463
- DED1: conditional, systematic mutation set PMID:36192463
- DED81: conditional, systematic mutation set PMID:36192463
- DNA2: conditional, systematic mutation set PMID:36192463
- DOP1: conditional, systematic mutation set PMID:36192463
- DPB11: conditional, systematic mutation set PMID:36192463
- DRS1: conditional, systematic mutation set PMID:36192463
- DYS1: conditional, systematic mutation set PMID:36192463
- ECM16: conditional, systematic mutation set PMID:36192463
- ECM9: conditional, systematic mutation set PMID:36192463
- ECO1: conditional, systematic mutation set PMID:36192463
- EMG1: conditional, systematic mutation set PMID:36192463
- EMW1: conditional, systematic mutation set PMID:36192463
- ENP1: conditional, systematic mutation set PMID:36192463
- ENP2: conditional, systematic mutation set PMID:36192463
- ERG10: conditional, systematic mutation set PMID:36192463
- ERG12: conditional, systematic mutation set PMID:36192463
- ERG20: conditional, systematic mutation set PMID:36192463
- ERG26: conditional, systematic mutation set PMID:36192463
- ERG7: conditional, systematic mutation set PMID:36192463
- ERG8: conditional, systematic mutation set PMID:36192463
- ESA1: conditional, systematic mutation set PMID:36192463
- ESF2: conditional, systematic mutation set PMID:36192463
- ESS1 (peptidylprolyl isomerase ESS1): conditional, systematic mutation set PMID:36192463
- EXO70: conditional, systematic mutation set PMID:36192463
- EXO84 (exocyst subunit EXO84): conditional, systematic mutation set PMID:36192463
- FAD1: conditional, systematic mutation set PMID:36192463
- FAL1: conditional, systematic mutation set PMID:36192463
- FAS2 (trifunctional fatty acid synthase subunit FAS2): conditional, systematic mutation set PMID:36192463
- FBA1: conditional, systematic mutation set PMID:36192463
- FCF2: conditional, systematic mutation set PMID:36192463
- FCP1: conditional, systematic mutation set PMID:36192463
- FHL1: conditional, systematic mutation set PMID:36192463
- FMN1: conditional, systematic mutation set PMID:36192463
- FRS1: conditional, systematic mutation set PMID:36192463
- FUR1: conditional, systematic mutation set PMID:36192463
- GAA1: conditional, systematic mutation set PMID:36192463
- GAB1: conditional, systematic mutation set PMID:36192463
- GCD1: conditional, systematic mutation set PMID:36192463
- GCD10: conditional, systematic mutation set PMID:36192463
- GCD11: conditional, systematic mutation set PMID:36192463
- GCD2: conditional, systematic mutation set PMID:36192463
- GCD6: conditional, systematic mutation set PMID:36192463
- GLE1: conditional, systematic mutation set PMID:36192463
- GLN4: conditional, systematic mutation set PMID:36192463
- GPI10: conditional, systematic mutation set PMID:36192463
- GPI11: conditional, systematic mutation set PMID:36192463
- GPI12: conditional, systematic mutation set PMID:36192463
- GPI14: conditional, systematic mutation set PMID:36192463
- GPI15: conditional, systematic mutation set PMID:36192463
- GPI17: conditional, systematic mutation set PMID:36192463
- GPI18: conditional, systematic mutation set PMID:36192463
- GPI19: conditional, systematic mutation set PMID:36192463
- GPI2: conditional, systematic mutation set PMID:36192463
- GPI8 (GPI-anchor transamidase): conditional, systematic mutation set PMID:36192463
- GPN2: conditional, systematic mutation set PMID:36192463
- GRC3: conditional, systematic mutation set PMID:36192463
- GRS1: conditional, systematic mutation set PMID:36192463
- GUK1: conditional, systematic mutation set PMID:36192463
- HAS1: conditional, systematic mutation set PMID:36192463
- HEM1: conditional, systematic mutation set PMID:36192463
- HEM13 (coproporphyrinogen oxidase): conditional, systematic mutation set PMID:36192463
- HRR25: conditional, systematic mutation set PMID:36192463
- HSF1: conditional, systematic mutation set PMID:36192463
- HSH155: conditional, systematic mutation set PMID:36192463
- HSH49: conditional, systematic mutation set PMID:36192463
- HSP60: conditional, systematic mutation set PMID:36192463
- HTB1: conditional, systematic mutation set PMID:36192463
- HTS1 (histidine--tRNA ligase): conditional, systematic mutation set PMID:36192463
- IDI1: conditional, systematic mutation set PMID:36192463
- ILS1: conditional, systematic mutation set PMID:36192463
- ILV5 (ketol-acid reductoisomerase): conditional, systematic mutation set PMID:36192463
- IMP3: conditional, systematic mutation set PMID:36192463
- INN1: conditional, systematic mutation set PMID:36192463
- IPI3 (chromatin-binding/pre-rRNA-processing protein IPI3): conditional, systematic mutation set PMID:36192463
- IPL1: conditional, systematic mutation set PMID:36192463
- IRA1: conditional, systematic mutation set PMID:36192463
- KAR2: conditional, systematic mutation set PMID:36192463
- KIN28: conditional, systematic mutation set PMID:36192463
- KOG1: conditional, systematic mutation set PMID:36192463
- KRR1: conditional, systematic mutation set PMID:36192463
- LCB1: conditional, systematic mutation set PMID:36192463
- LCB2: conditional, systematic mutation set PMID:36192463
- LSG1: conditional, systematic mutation set PMID:36192463
- LSM2: conditional, systematic mutation set PMID:36192463
- LSM3: conditional, systematic mutation set PMID:36192463
- LST8: conditional, systematic mutation set PMID:36192463
- LTO1: conditional, systematic mutation set PMID:36192463
- LUC7: conditional, systematic mutation set PMID:36192463
- MAK21: conditional, systematic mutation set PMID:36192463
- MAS1 (mitochondrial processing peptidase): conditional, systematic mutation set PMID:36192463
- MAS2 (mitochondrial-processing protease subunit alpha): conditional, systematic mutation set PMID:36192463
- MCD4: conditional, systematic mutation set PMID:36192463
- MCM10: conditional, systematic mutation set PMID:36192463
- MCM2: conditional, systematic mutation set PMID:36192463
- MCM3: conditional, systematic mutation set PMID:36192463
- MCM4: conditional, systematic mutation set PMID:36192463
- MCM5: conditional, systematic mutation set PMID:36192463
- MED6: conditional, systematic mutation set PMID:36192463
- MED7: conditional, systematic mutation set PMID:36192463
- MED8 (RNA polymerase II mediator complex subunit MED8): conditional, systematic mutation set PMID:36192463
- MES1: conditional, systematic mutation set PMID:36192463
- MET30: conditional, systematic mutation set PMID:36192463
- MET4: conditional, systematic mutation set PMID:36192463
- MEX67: conditional, systematic mutation set PMID:36192463
- MGE1: conditional, systematic mutation set PMID:36192463
- MNP1 (mitochondrial 54S ribosomal protein bL12m MNP1): conditional, systematic mutation set PMID:36192463
- MOB2: conditional, systematic mutation set PMID:36192463
- MOT1: conditional, systematic mutation set PMID:36192463
- MPS1: conditional, systematic mutation set PMID:36192463
- MRD1: conditional, systematic mutation set PMID:36192463
- MSL5: conditional, systematic mutation set PMID:36192463
- MTR2: conditional, systematic mutation set PMID:36192463
- MVD1: conditional, systematic mutation set PMID:36192463
- MYO2: conditional, systematic mutation set PMID:36192463
- NAN1: conditional, systematic mutation set PMID:36192463
- NAT2: conditional, systematic mutation set PMID:36192463
- NCB2 (negative cofactor 2 transcription regulator complex subunit NCB2): conditional, systematic mutation set PMID:36192463
- NET1: conditional, systematic mutation set PMID:36192463
- NFS1: conditional, systematic mutation set PMID:36192463
- NHP2: conditional, systematic mutation set PMID:36192463
- NIP7: conditional, systematic mutation set PMID:36192463
- NNF1: conditional, systematic mutation set PMID:36192463
- NOC4: conditional, systematic mutation set PMID:36192463
- NOG1: conditional, systematic mutation set PMID:36192463
- NOG2: conditional, systematic mutation set PMID:36192463
- NOP1: conditional, systematic mutation set PMID:36192463
- NOP53: conditional, systematic mutation set PMID:36192463
- NOP56: conditional, systematic mutation set PMID:36192463
- NOP58: conditional, systematic mutation set PMID:36192463
- NOP7: conditional, systematic mutation set PMID:36192463
- NOP8: conditional, systematic mutation set PMID:36192463
- NRD1: conditional, systematic mutation set PMID:36192463
- NSA1: conditional, systematic mutation set PMID:36192463
- NSA2: conditional, systematic mutation set PMID:36192463
- NSE1: conditional, systematic mutation set PMID:36192463
- NSE3: conditional, systematic mutation set PMID:36192463
- NSE4: conditional, systematic mutation set PMID:36192463
- NSP1: conditional, systematic mutation set PMID:36192463
- NUD1: conditional, systematic mutation set PMID:36192463
- NUG1: conditional, systematic mutation set PMID:36192463
- NUP159: conditional, systematic mutation set PMID:36192463
- NUP49: conditional, systematic mutation set PMID:36192463
- NUP82: conditional, systematic mutation set PMID:36192463
- OLE1: conditional, systematic mutation set PMID:36192463
- ORC2: conditional, systematic mutation set PMID:36192463
- ORC5: conditional, systematic mutation set PMID:36192463
- PAM16 (import motor complex subunit PAM16): conditional, systematic mutation set PMID:36192463
- PAM18: conditional, systematic mutation set PMID:36192463
- PAP1: conditional, systematic mutation set PMID:36192463
- PBR1: conditional, systematic mutation set PMID:36192463
- PCF11: conditional, systematic mutation set PMID:36192463
- PDI1: conditional, systematic mutation set PMID:36192463
- PFY1: conditional, systematic mutation set PMID:36192463
- PGA2: conditional, systematic mutation set PMID:36192463
- PGA3: conditional, systematic mutation set PMID:36192463
- PHS1: conditional, systematic mutation set PMID:36192463
- PIK1: conditional, systematic mutation set PMID:36192463
- PKC1: conditional, systematic mutation set PMID:36192463
- PNO1: conditional, systematic mutation set PMID:36192463
- POB3: conditional, systematic mutation set PMID:36192463
- POL1: conditional, systematic mutation set PMID:36192463
- POL12: conditional, systematic mutation set PMID:36192463
- POL3: conditional, systematic mutation set PMID:36192463
- POL30: conditional, systematic mutation set PMID:36192463
- POL5: conditional, systematic mutation set PMID:36192463
- POP1: conditional, systematic mutation set PMID:36192463
- POP5: conditional, systematic mutation set PMID:36192463
- POP6: conditional, systematic mutation set PMID:36192463

Parent terms: is a resistance to chemicals: increased
